thiamine pyrophosphate binding
Candida dubliniensis CD36, Gene Ontology annotations

Binding to thiamine pyrophosphate, the diphosphoric ester of thiamine. Acts as a coenzyme of several (de)carboxylases, transketolases, and alpha-oxoacid dehydrogenases.

Identifier: GO:0030976
Synonyms: aneurine pyrophosphate binding; cocarboxylase binding; diphosphothiamin binding; thiamin pyrophosphate binding; TPP binding
Parent terms: is a vitamin binding; is a anion binding; is a cation binding; is a quaternary ammonium group binding; is a heterocyclic compound binding; is a sulfur compound binding
Aspect: molecular function
Evidence codes: IEA electronic annotation

Genes annotated directly: enables, IEA (5):
ARO10 ILV2 KGD1 PDC11 PDC12
